gga-miR-6600-3p
Gallus gallus, miRDB v6.0

Method: targets predicted by MirTarget, scored from 50 to 100; a score above 80 is most likely real

Predicted targets, score 80 to 90 (110):
- ABCA5 (ATP binding cassette subfamily A member 5)
- ABHD18 (abhydrolase domain containing 18)
- ADAM22 (ADAM metallopeptidase domain 22)
- ADARB2 (adenosine deaminase, RNA specific B2 (inactive))
- AMMECR1L (AMMECR1 like)
- AP1S2 (adaptor related protein complex 1 sigma 2 subunit)
- AP2B1 (adaptor related protein complex 2 beta 1 subunit)
- ARFGEF1 (ADP ribosylation factor guanine nucleotide exchange factor 1)
- ATE1 (arginyltransferase 1)
- ATP13A3 (ATPase 13A3)
- BRPF3 (bromodomain and PHD finger containing 3)
- CASP2 (caspase 2)
- CCBE1 (collagen and calcium binding EGF domains 1)
- CCDC174 (coiled-coil domain containing 174)
- CCDC32 (coiled-coil domain containing 32)
- CCNY (cyclin Y)
- CHGB (chromogranin B)
- CIB2 (calcium and integrin binding family member 2)
- CLCN3 (chloride voltage-gated channel 3)
- CNTNAP4 (contactin associated protein 4)
- CPNE1 (copine 1)
- CREB5 (cAMP responsive element binding protein 5)
- CUL4B (cullin 4B)
- DHRS13 (dehydrogenase/reductase 13)
- E2F5 (E2F transcription factor 5)
- EIF4G1 (eukaryotic translation initiation factor 4 gamma 1)
- ENTPD3 (ectonucleoside triphosphate diphosphohydrolase 3)
- ENTPD8L1 (ectonucleoside triphosphate diphosphohydrolase 8 like 1)
- FAM149A (family with sequence similarity 149 member A)
- FAM149B1 (family with sequence similarity 149 member B1)
- FKTN (fukutin)
- GABRA3 (gamma-aminobutyric acid type A receptor alpha3 subunit)
- GATAD2A (GATA zinc finger domain containing 2A)
- GNAT2 (G protein subunit alpha transducin 2)
- GNE (glucosamine (UDP-N-acetyl)-2-epimerase/N-acetylmannosamine kinase)
- GOPC (golgi associated PDZ and coiled-coil motif containing)
- GUCA2B (guanylate cyclase activator 2B (uroguanylin))
- HTT (huntingtin)
- KCNS2 (potassium voltage-gated channel modifier subfamily S member 2)
- KCTD15 (potassium channel tetramerization domain containing 15)
- KCTD5 (potassium channel tetramerization domain containing 5)
- KLHL9 (kelch like family member 9)
- KRAS (KRAS proto-oncogene, GTPase)
- LDHA (lactate dehydrogenase A)
- LOC107054332 (poly [ADP-ribose] polymerase 11-like)
- LOC420770 (uncharacterized LOC420770)
- LPAR4 (lysophosphatidic acid receptor 4)
- LPP (LIM domain containing preferred translocation partner in lipoma)
- MAPK15 (mitogen-activated protein kinase 15)
- MARK3 (microtubule affinity regulating kinase 3)
- MCRIP1 (MAPK regulated corepressor interacting protein 1)
- MOB3A (MOB kinase activator 3A)
- NAA16 (N(alpha)-acetyltransferase 16, NatA auxiliary subunit)
- NAT8L (N-acetyltransferase 8 like)
- NDUFB8 (NADH:ubiquinone oxidoreductase subunit B8)
- NELL2 (neural EGFL like 2)
- NEXMIF (neurite extension and migration factor)
- NOTCH2 (notch 2)
- NPAS2 (neuronal PAS domain protein 2)
- NPR3 (natriuretic peptide receptor 3)
- NRN1 (neuritin 1)
- NSUN3 (NOP2/Sun RNA methyltransferase family member 3)
- NT5DC3 (5'-nucleotidase domain containing 3)
- OC90 (otoconin 90)
- OGFRL1 (opioid growth factor receptor like 1)
- OTOA (otoancorin)
- PAG1 (phosphoprotein membrane anchor with glycosphingolipid microdomains 1)
- PARP11 (poly(ADP-ribose) polymerase family member 11)
- PCNX2 (pecanex 2)
- PLCD1 (phospholipase C delta 1)
- PLEKHD1 (pleckstrin homology and coiled-coil domain containing D1)
- PLEKHH1 (pleckstrin homology, MyTH4 and FERM domain containing H1)
- POU2F1 (POU class 2 homeobox 1)
- PPL (periplakin)
- PPM1K (protein phosphatase, Mg2+/Mn2+ dependent 1K)
- PRKG1 (protein kinase, cGMP-dependent, type I)
- PROZ (protein Z, vitamin K dependent plasma glycoprotein)
- PTER (phosphotriesterase related)
- PXDC1 (PX domain containing 1)
- RAB21 (RAB21, member RAS oncogene family)
- RCBTB2 (RCC1 and BTB domain containing protein 2)
- RFLNA (refilin A)
- RNF152 (ring finger protein 152)
- ROR1 (receptor tyrosine kinase like orphan receptor 1)
- RORA (RAR related orphan receptor A)
- SLC38A6 (solute carrier family 38 member 6)
- SMIM15 (small integral membrane protein 15)
- SMU1 (DNA replication regulator and spliceosomal factor)
- SNX19 (sorting nexin 19)
- ST18 (ST18, C2H2C-type zinc finger)
- STRN (striatin)
- SV2C (synaptic vesicle glycoprotein 2C)
- TASP1 (taspase 1)
- TCEB1 (transcription elongation factor B subunit 1)
- TERF1 (telomeric repeat binding factor 1)
- TGS1 (trimethylguanosine synthase 1)
- TMEM139 (transmembrane protein 139)
- TMEM144 (transmembrane protein 144)
- TNPO1 (transportin 1)
- TOX (thymocyte selection associated high mobility group box)
- TRIM67 (tripartite motif containing 67)
- TRIM78 (tripartite motif containing 78)
- UBASH3B (ubiquitin associated and SH3 domain containing B)
- UBP1 (upstream binding protein 1 (LBP-1a))
- UHRF1BP1 (UHRF1 binding protein 1)
- USP45 (ubiquitin specific peptidase 45)
- VPS13C (vacuolar protein sorting 13 homolog C)
- WBP4 (WW domain binding protein 4)
- WDR33 (WD repeat domain 33)
- ZDHHC2 (zinc finger DHHC-type containing 2)

Predicted targets, score 90 to 100 (36):
ABHD17B, PTPN3, ZDHHC15, ARHGAP6, GRID2, DIAPH2, MAML3, HS3ST1, CGTL, VCF1, GUCY1A2, PPP2R2C, CMTR1, FAM179B, ELFN1, HIPK3, MYCBPAP, ADRA1A, NEURL1, NCOA2, MTF2, LEF1, PPM1L, PEX14, GUCD1,
COL6A3, RAB43, ZDHHC17, EPB41L4B, TXNDC11, IMPG2, EPHB2, CIT, FNDC3B, CENPE, KCTD9

Transcript models since retired from RefSeq, score 80 or more (84):
- XM_015291438
- XM_015276428
- XM_015279886
- XM_015285826
- XM_015278219
- XM_015291440
- XM_015290941
- XM_015280708
- XM_004949600
- XM_015295503
- XM_015291435
- XM_015295490
- XM_004939433
- XM_015278008
- XM_015278959
- XM_004937860
- XM_015291439
- XM_015294559
- XM_015276761
- XM_421181
- XM_004945280
- XM_015299519
- XM_015283503
- XM_015295504
- XM_015281255
- XM_015287398
- XM_015295498
- XM_004945303
- XM_015300792
- XM_015276135
- XM_015297840
- XM_421038
- XM_004938532
- XM_015295502
- XM_015287500
- XM_015278708
- XM_015289410
- XM_015287588
- XM_004937861
- XM_015287496
- XM_015276750
- XM_015291594
- XM_015276421
- XM_015300041
- XM_015278981
- XM_015290942
- XM_015288648
- XM_015296411
- XM_015280420
- XM_015292470
- XM_416715
- XM_414379
- XM_015287482
- XM_015294560
- XM_015300078
- XM_004937339
- XM_015293355
- XM_015281665
- XM_015281775
- XM_015285827
- XM_015292491
- XM_004943327
- XM_015288892
- XM_015294561
- XM_015295295
- XM_015295296
- XM_015285569
- XM_419550
- XM_015282897
- XM_015299096
- XM_015276136
- XM_015276690
- XM_015295489
- XM_004936179
- XM_429808
- XM_004937871
- XM_004943723
- XM_015295372
- XM_004945282
- XM_015289064
- XM_015282141
- XM_015291661
- XM_015291436
- XM_015276137
